# lung non-squamous non-small cell carcinoma

Organism: Homo sapiens
Source: Alliance of Genome Resources disease annotations
Evidence codes: IEP expression pattern

A lung non-small cell carcinoma that is characterized by the lack of evidence of squamous differentiation.

Associated genes (1):
- DAXX (death domain associated protein): marker, IEP PMID:28004751

Identifier: DOID:0080521
Synonyms: non- squamous NSCLC
Parent terms: is a lung non-small cell carcinoma
